Organism: Caenorhabditis elegans
Source: Gene Ontology annotations
Aspect: biological process
Evidence codes: IBA biological aspect of ancestor

Genes annotated directly: involved in, IBA (6):
sfxn-1.1, sfxn-1.2, sfxn-1.3, sfxn-1.4, sfxn-1.5, sfxn-2

GO term: serine import into mitochondrion
The process in which serine is transported from the cytosol into the mitochondrial matrix.
Identifier: GO:0140300
Parent terms: is a amino acid transmembrane transport; is a serine transport; is a import into the mitochondrion; is a carboxylic acid transmembrane transport
